ZNF547 (zinc finger protein 547)
Homo sapiens, ChEA3, ARCHS4 co-expression library

Content: the 300 genes whose expression follows the factor's most closely across public RNA-seq samples

Co-expressed genes (300):
TRAPPC2B, THEM7P, PAAF1, CCNA1, FAM161A, HMGN1P3, GANAB, MINK1, BLTP2, PRRC2A, SARNP, RBMY2HP, PBX2, UPF1, MOGS, PPIE, COXFA4, HNRNPL, SMIM26, TMEM258, ATXN7L3, IGLVIV-66-1, TAOK2, DGUOK, PRKCSH,
PPP6R1, BAG6, NUCB1, MGAT4B, ZNG1E, TRAF7, ARL17B, NACC1, HNRNPUL2-BSCL2, GNB2, CENPK, MYH9, CDC42BPB, INPPL1, LRRC49, U2AF2, TLN1, ROMO1, SNURF, AKT1, EEF2, GTF3C1, ZNF726, SDF4, INTS1,
FLII, SF1, NELFB, EIF4G1, TMEM259, SH3BP5L, NDUFA13, ANAPC2, CSNK1G2, UBL5, SZRD1, SUPT6H, DNM2, NOP9, CEP41, NSL1, RAD23B, ZNF677, HSPE1, SEM1, FAM120A, SBF1, HNRNPUL1, SRRM2, MFSD8,
MORF4L1, BTBD2, NDUFA3, ARGFXP2, CARM1, PPP1R9B, HDLBP, AKR7L, RPL10P14, NFE2L1, FUNDC1, TLE5, EIF4H, ISY1-RAB43, ATP6V1G1, NOP10, SNRPF, POLR2I, PRPF19, COMMD6, SNRNP70, CLUH, LASP1, PCNX3, MTATP6P27,
HIKESHI, SMG5, CIC, SEPTIN9, GCN1, EXOSC8, NANOGNBP3, NDUFA12, MRPS21, ACIN1, HDGF, CCDC66, CAPNS1, SCRIB, DUXB, CAPN1, KDM5C, RAB5C, PKN1, ERF, SNRPG, COX7A2, ATP5MF, TSLIG1, ANKRD52,
POLR2F, NDUFC2-KCTD14, ATP1A1, SCNM1, USP5, ADD1, NEURL4, CMC2, DPY30, ZC3H7B, RAVER1, PFKL, PACSIN2, DAD1, NDUFB4, FBXL19, CENPB, ZNHIT3, ATN1, NDUFB1, GNB1, ADAT2, POLB, PPP3R1, ZBTB7B,
ARF3, TMEM63B, ZNF738, SNRPD2, NDUFS5, INF2, PLXNB2, FLNA, RNFT2, RPL23AP42, HMGN2P4, PSMD3, NDUFB6, MPRIP, EML3, ARHGEF2, CHMP4B, USP51, NIFKP9, PIGP, RPS6KA4, PNPLA6, VARS1, SRP14, MFN2,
FAM168B, SEC61A1, ARHGDIA, MARK2, APH1A, NBEAL1, PPP1R12C, LENG8, ACTN4, WDR1, PET100, EIF3C, ANXA11, SCAF1, IMMP1L, LSM3, RPS14, COX20, NDUFB3, ABHD17A, PLCB3, MRPL33, CLPTM1, APP, SYMPK,
SMARCD2, GRINA, DVL1, COX16, MSN, PTPA, PFDN5, ATP5ME, AMD1P4, NEK5, RPS27L, PACS1, CDC26, SERF1B, GRK2, GTF2I, EXOSC7, PRR12, SREBF2, PFDN4, SART1, GNAI2, SEC16A, RAB35, PRIM2,
HK1, MRPL27, MTPN, CRIPT, ABL1, UQCR10, MAZ, SNRPD1, KIF1C, NDUFA2, LYRM4, SUN2, MTA1, NDUFC1, SELENOK, DNAJC5, EHBP1L1, NOMO2, BCL9L, CSTL1, PTPN23, PIEZO1, GIT1, IGF2R, HMSD,
PPT2, SLC38A10, BORCS7, SUMO2, ATP6AP1L, GATAD2A, MYO1C, NDUFA1, ERGIC1, TIMM8B, ZNG1F, TCF23, FPGT-TNNI3K, CANT1, AP2B1, CHD8, INCENP, ARHGAP35, ILF3, ACADVL, IAH1, GPR107, NCOR2, RSPRY1, SMN1,
HCAR1, GSK3A, TMEM14B, TCF20, DAZAP1, STRN4, XAB2, SLC39A7, P4HB, DCAF15, RPAIN, SLC25A16, RPL21, NDST1, RPL41, CHD3, CERS2, ORC6, ZER1, SND1, YBX1, BEX3, UBTF, CALM3, CHPF2
